Organism: Candida albicans SC5314
Source: Gene Ontology annotations
Aspect: cellular component
Evidence codes: IBA biological aspect of ancestor

Genes annotated directly (2):
- RFA1: part of, IBA
- RFA2 (Rfa2p): part of, IBA

GO term: DNA replication factor A complex
A conserved heterotrimeric complex that binds nonspecifically to single-stranded DNA and is required for multiple processes in eukaryotic DNA metabolism, including DNA replication, DNA repair, and recombination. In all eukaryotic organisms examined the complex is composed of subunits of approximately 70, 30, and 14 kDa.
Identifier: GO:0005662
Synonyms: replication protein A; RPA
Parent terms: is a nuclear protein-containing complex; part of nuclear replisome
